Organism: Homo sapiens
Source: ChEA3 tissue library, urinary
Content: genes co-expressed with the factor in samples of this tissue

Co-expressed genes (299):
RNASEH2CP1, CERS3, FABP5P7, KRT6B, DSG3, RP1-20N18.10, CSTA, FABP5, PKP1, ANXA8L1, GM2A, SPRR1B, SFN, DSP, HES2, GBP6, SERPINB3, TMPRSS11A, SDR9C7, ZNF185, TMPRSS11F, SLC6A10P, GJB5, CAPNS1P1, DSC2,
KRT6C, S100A8, S100A9, KLK12, SOX15, SPRR2A, SERPINB12, ANXA1, ADH7, MMP28, CLCA2, ZNF750, CARD17P, SACK1B, CDSN, DSC3, SCEL, RPS2P25, PERP, TRIM29, CASP1P2, ALOX15B, KRT5, KRT16, WFDC5,
TMEM40, ANXA8, KRT16P3, CAPNS2, HR, FOXN1, A2ML1, PGLYRP3, LYPD3, SPINK5, KRT6A, CARD18, SACK1C, TMPRSS11D, SERPINB5, VSNL1, CRYBG2, S100A14, S100A12, PITPNM3, SERPINB13, GNA15, KRT4, LGALS7B, BICD2,
CYCSP6, PKP3, MREG, PITX1, DUSP7, KRT15, HMGB3P8, LAD1, RP11-61D1.2, FABP12, RHOV, CDH3, PRY, GJB3, SH3PXD2A, AC007742.3, ELOCP26, GPR87, TMEM79, SPRR3, CRCT1, SMCP, COL17A1, VSIG10L, RAB3D,
TGM1, NCCRP1, PI3, SULT2B1, PARD6G, ABI1, SDR16C5, MUC21, SLC25A5P4, ST6GALNAC2, RAB7B, NLGN4Y, LAMB3, AC012078.2, TP53AIP1, PRYP3, RP11-758M4.3, SPRR2D, CDY5P, CDY9P, OTOP3, MTRF1LP2, DUOXA1, CPA6, S100A2,
RP11-347H15.1, MYBPHL, PPL, KLK11, BARX2, MBOAT2, EPGN, SPRR1A, VN1R21P, PTHLH, ARHGEF34P, CRABP2, AADACL2, MTSS1, LYPD2, SLURP1, MALL, HEPHL1, ALDH3B2, DUOX1, AC010677.5, FERMT1, CALML3, RCOR1, DEFB103A,
TMPRSS11B, JUP, DEFB103B, SPRR2C, ADGRF4, LY6D, RAET1L, ITPRID2, PAX9, TMPRSS11E, SBSN, GABRQ, CYMP, RAB38, P2RY2, PRSS12, DUX4L7, SERPINB1, RHOD, LCE1E, XG, KRT13, ITGA6, SLC9A3P2, IL36B,
ARSFP1, RP11-69L16.6, PGLYRP4, BNC1, IL36RN, NEBL, LIMK2, EFNB1, IRF6, FGFBP1, KRTDAP, IL20RB, KRT10, FXYD6P1, LIPK, ZNF385A, RNASE7, LGALS7, SLK, GM2AP1, AHNAK2, NOTCH1, KRT78, DSG1, ANKRD35,
CNFN, DIP2B, HS3ST6, RP11-754I20.1, ATG9B, CRYBG1, PPP4R1, AC004951.5, HSPB1, VPS4B, CASP1, CYSRT1, RNF141, ARHGEF37, GOLGA2P10, KPRP, PGBDF, PDCD4, KLK13, NAB1, AHNAK, DEFB126, CRNN, NSG1, XGY1,
IL36A, ENKUR, PPP2R2C, S100A16, KPLCE, CLEC2A, INPP5D, SPRR2E, LCE3E, FOXL2, SDCBP2, DQX1, RIPK3, ABCA12, KCTD1, TINCR, RNF19BPX, NECTIN1, LURAP1L, N4BP1, S100A7, RPL31P53, FAT2, RP11-373A6.1, AMOTL1,
LRATD1, GJB6, USP9Y, CLCA3P, KRT1, RPTN, ALOXE3, HNRNPA1P33, LORICRIN, RARG, NCK2, KLK7, NANOGP7, ITGA2, RP11-856M7.8, C6orf15, IL22RA1, FUT3, CYFIP1, RP11-312A15.1, CLDN17, MN1, SLC10A6, TGM3, H3C4,
PSORS1C1, DUX4L8, SPRR2G, BPIFC, EPHB3, RPS4Y1, MYH1, ZBTB7C, CT45A10, LAMA3, CD164L2, DUX4L20, DUX4L22, DUX4L23, DUX4L24, SPINK7, RP1-20N18.4, PLEK2, RP11-191A15.1, AC073387.2, ALOX12B, LCE3C, AC136352.3, FLG2

Transcription factor: SRY (sex determining region Y)
